Organism: Macaca mulatta
Source: Gene Ontology annotations
Aspect: biological process
Evidence codes: IBA biological aspect of ancestor; IEA electronic annotation

Genes annotated directly (1):
- FGA (fibrinogen alpha chain): involved in, IEA; IBA

Genes annotated directly: involved in, IEA (10):
- BMP7 (bone morphogenetic protein 7)
- IL1B (interleukin 1 beta)
- AGER (advanced glycosylation end-product specific receptor)
- SKAP1 (src kinase associated phosphoprotein 1)
- CD44 (CD44 molecule)
- TNF (tumor necrosis factor)
- GCNT2 (glucosaminyl (N-acetyl) transferase 2)
- FGB (fibrinogen beta chain)
- FGG (fibrinogen gamma chain)
- LCK (LCK proto-oncogene, Src family tyrosine kinase)

GO term: positive regulation of heterotypic cell-cell adhesion
Any process that activates or increases the frequency, rate, or extent of heterotypic cell-cell adhesion.
Identifier: GO:0034116
Parent terms: is a positive regulation of cell-cell adhesion; is a regulation of heterotypic cell-cell adhesion
Regulates: positively regulates heterotypic cell-cell adhesion
